neurotoxicity
Homo sapiens, Rat Genome Database disease ontology annotations

This disease state involves injury to the central or peripheral nervous system or damage to its function. This damage can include stroke, multiple sclerosis, encephalopathy, dementia, Alzheimer's disease, amnesia, dyskinesia, Parkinson's disease, tremor, convulsions and Guillain Barre syndrome.

Identifier: DOID:9007553
Parent terms: is a Drug-Related Side Effects and Adverse Reactions
Evidence codes: ISO sequence orthology

Genes annotated directly (4):
- MOG (myelin oligodendrocyte glycoprotein): treatment, ISO PMID:33166664
- MYRF (myelin regulatory factor): treatment, ISO PMID:33166664
- MBP (myelin basic protein): treatment, ISO PMID:33166664
- PLP1 (proteolipid protein 1): treatment, ISO PMID:33166664
